GO term: glycosphingolipid catabolic process
Species: Gallus gallus
Database: Gene Ontology annotations
Description: The chemical reactions and pathways resulting in the breakdown of glycosphingolipid, a compound with residues of sphingoid and at least one monosaccharide.
Identifier: GO:0046479
Synonyms: glycosphingolipid breakdown; glycosphingolipid catabolism; glycosphingolipid degradation
Parent terms: is a glycosphingolipid metabolic process; is a glycolipid catabolic process; is a sphingolipid catabolic process
Child terms with annotated genes: ganglioside catabolic process (7); glycosylceramide catabolic process (4)
Aspect: biological process
Evidence codes: IEA electronic annotation

Genes annotated directly (1):
- GLA (galactosidase alpha): involved in, IEA

Further genes annotated to more specific terms (11):
GBA2, GALC, GLB1, GM2A, NEU4, HEXA, HEXB, NEU2, LOC107050229, LOC107049673, NEU3
